Disease: premature ovarian failure 16
Species: Homo sapiens
Database: GenCC gene-disease validity submissions
Identifier: MONDO:0032881

Genes (1):
- BNC1 (basonuclin zinc finger protein 1): moderate (autosomal dominant, Ambry Genetics); limited (unknown, Labcorp Genetics (formerly Invitae)) PMID:23054247 PMID:27301361; strong (autosomal dominant, PanelApp Australia) PMID:16624857 PMID:27301361
